# ferrous sulfate

Organism: Homo sapiens
Source: Harmonizome dataset CTD Gene-Chemical Interactions
Set type: chemical
Association: gene-chemical associations by manual literature curation
Measurement: association by literature curation

Genes (50):
NFKBIA, TNF, MT2A, TRPV1, EPAS1, MYB, NOS2, GSK3B, ATP2A1, AKT1, CAT, IL4, HIF1A, CRP, TAS1R3, IL1B, RELA, IL6, KLK1, ACTA2, PIK3R1, CD44, PON1, NFKB1, GDNF,
FTL, IKBKB, ACO1, STAT1, MMP13, MAP2K6, HRAS, TRPM5, MAPK3, TF, DNAJB1, MAP3K14, TLR4, MAP3K7, STAT3, TLR2, MAPK1, F2, CHUK, CXCL8, EGLN1, MT1A, F10, HMOX1, CAV1

Link: http://ctdbase.org/detail.go?type=chem&acc=C020748
